# cytoplasmic actin-based contraction involved in cell motility

Organism: Canis lupus familiaris
Source: Gene Ontology annotations
Aspect: biological process
Evidence codes: IEA electronic annotation

The actin filament-based movement by which cytoplasmic actin filaments slide past one another resulting in a contraction that propels the cell from one place to another.

Genes annotated directly (1):
- VIL1 (villin 1): involved in, IEA

Identifier: GO:0060327
Parent terms: is a actin-mediated cell contraction; part of cell motility
